Organism: Mus musculus
Source: Alliance of Genome Resources disease annotations
Evidence codes: IEA electronic annotation

Associated genes (20):
- Aqp4 (aquaporin 4): implicated via orthology, IEA based on AQP4 (Hsa)
- Cd59a (CD59a antigen): implicated via orthology, IEA based on Cd59b (Rno)
- Cd59b (CD59b antigen): implicated via orthology, IEA based on Cd59b (Rno)
- Chi3l1 (chitinase 3 like 1): marker via orthology, IEA based on CHI3L1 (Hsa)
- Chia1 (chitinase, acidic 1): marker via orthology, IEA based on CHIA (Hsa)
- Chil3 (chitinase-like 3): marker via orthology, IEA based on CHIA (Hsa)
- Chil4 (chitinase-like 4): marker via orthology, IEA based on CHIA (Hsa)
- Chil5 (chitinase-like 5): marker via orthology, IEA based on CHIA (Hsa)
- Chil6 (chitinase-like 6): marker via orthology, IEA based on CHIA (Hsa)
- Chit1 (chitinase 1): marker via orthology, IEA based on CHIT1 (Hsa)
- H2-Ab1 (histocompatibility 2, class II antigen A, beta 1): implicated via orthology, IEA based on HLA-DQB1 (Hsa)
- H2-Eb1 (histocompatibility 2, class II antigen E beta): implicated via orthology, IEA based on HLA-DRB1 (Hsa)
- H2-Eb2 (histocompatibility 2, class II antigen E beta2): implicated via orthology, IEA based on HLA-DRB1 (Hsa)
- Il21 (interleukin 21): marker via orthology, IEA based on IL21 (Hsa)
- Il6 (interleukin 6): marker via orthology, IEA based on IL6 (Hsa)
- Mmp9 (matrix metallopeptidase 9): marker via orthology, IEA based on MMP9 (Hsa)
- Mog (myelin oligodendrocyte glycoprotein): implicated via orthology, IEA based on MOG (Hsa)
- Nefh (neurofilament, heavy polypeptide): marker via orthology, IEA based on NEFH (Hsa)
- Nefl (neurofilament, light polypeptide): marker via orthology, IEA based on NEFL (Hsa)
- S100b (S100 protein, beta polypeptide, neural): marker via orthology, IEA based on S100B (Hsa)

Disease: neuromyelitis optica
A central nervous system disease characterized by inflammation of the optic nerve (optic neuritis) and inflammation of the spinal cord (myelitis).
Identifier: DOID:8869
Synonyms: Devic's disease; Devic's neuromyelitis optica; Devic's syndrome; Devic disease; Devic neuromyelitis optica; Devic neuromyelitis opticas
Parent terms: is a autoimmune disease of peripheral nervous system; is a transverse myelitis; is a optic neuritis
